Organism: Mus musculus
Source: Gene Ontology annotations
Aspect: biological process
Evidence codes: IMP mutant phenotype; ISO sequence orthology

Genes annotated directly (5):
- Ahr (aryl-hydrocarbon receptor): involved in, ISO
- Dgat1 (diacylglycerol O-acyltransferase 1): involved in, ISO
- Gnai1 (G protein subunit alpha i1): involved in, IMP PMID:25620129
- Mc4r (melanocortin 4 receptor): involved in, IMP PMID:25096581
- Slc24a4 (solute carrier family 24 (sodium/potassium/calcium exchanger), member 4): acts upstream of, IMP PMID:25096581

Further genes annotated to more specific terms (21):
- Agrp (agouti related neuropeptide)
- Cartpt (CART prepropeptide)
- Cck (cholecystokinin)
- Crh (corticotropin releasing hormone)
- Fto (FTO alpha-ketoglutarate dependent dioxygenase)
- Ghrl (ghrelin)
- Ghsr (growth hormone secretagogue receptor)
- Lepr (leptin receptor)
- Mtor (mechanistic target of rapamycin kinase)
- Napepld (N-acyl phosphatidylethanolamine phospholipase D)
- Nmu (neuromedin U)
- Npsr1 (neuropeptide S receptor 1)
- Npy (neuropeptide Y)
- Npy2r (neuropeptide Y receptor Y2)
- Opn3 (opsin 3)
- Oprk1 (opioid receptor, kappa 1)
- Pomc (pro-opiomelanocortin-alpha)
- Pyy (peptide YY)
- Rspo1 (R-spondin 1)
- Sgip1 (SH3-domain GRB2-like (endophilin) interacting protein 1)
- Ttc21b (tetratricopeptide repeat domain 21B)

GO term: regulation of eating behavior
Any process that modulates the frequency, rate or extent of eating behavior.
Identifier: GO:1903998
Synonyms: regulation of eating behaviour
Parent terms: is a regulation of feeding behavior
Regulates: regulates eating behavior
Child terms with annotated genes: negative regulation of eating behavior (14); positive regulation of eating behavior (8)
